growth factor receptor binding
Macaca mulatta, Gene Ontology annotations

Binding to a growth factor receptor.

Identifier: GO:0070851
Parent terms: is a signaling receptor binding
Child terms with annotated genes: fibroblast growth factor receptor binding (24); granulocyte macrophage colony-stimulating factor receptor binding (1); granulocyte colony-stimulating factor receptor binding (1); interleukin-2 receptor binding (4); interleukin-3 receptor binding (2); interleukin-4 receptor binding (2); interleukin-5 receptor binding (2); interleukin-6 receptor binding (6); interleukin-7 receptor binding (1); interleukin-9 receptor binding (1); interleukin-11 receptor binding (1); interleukin-12 receptor binding (5); interleukin-1 receptor binding (14); epidermal growth factor receptor binding (25); platelet-derived growth factor receptor binding (10); hepatocyte growth factor receptor binding (2); vascular endothelial growth factor receptor binding (12); glial cell-derived neurotrophic factor receptor binding (4)
Aspect: molecular function
Evidence codes: IEA electronic annotation

Genes annotated directly: enables, IEA (4):
- FYN (FYN proto-oncogene, Src family tyrosine kinase)
- NCSTN (nicastrin)
- NHERF1 (NHERF family PDZ scaffold protein 1)
- PSEN1 (presenilin 1)

Further genes annotated to more specific terms (115):
A0A1D5QMG0 ADAM17 AGR2 AREG ARTN BTC CADM4 CBLC CCDC88A CDH5 CSF2 CSF3 DAB2IP ECM1 EFEMP1 EGF EPGN ERAP1 ERBB4 EREG ERN1 ESM1 FER FGF1 FGF10
FGF16 FGF18 FGF19 FGF2 FGF20 FGF21 FGF22 FGF23 FGF3 FGF4 FGF5 FGF6 FGF7 FGF8 FGF9 FLRT1 FLRT2 FLRT3 FRS2 FRS3 GATA3 GDNF GLMN GRAP GRB2
GREM1 HBEGF IL12A IL12B IL12RB1 IL1A IL1B IL1R1 IL1RN IL2 IL21 IL23R IL3 IL36A IL36B IL36G IL36RN IL37 IL38 IL4 IL5 IL6 IL6R IL6ST IL7
IL9 IRAK4 ITGB3 JAK2 KL KLB LINGO1 MYD88 NRTN PDCL3 PDGFA PDGFB PDGFC PDGFD PDGFRA PDGFRB PGF PIBF1 PLSCR1 PSPN PTPRJ PYCARD RNF126 RNF41 SACK1B
SDCBP SLA SNX1 SNX2 SNX4 SOCS5 TGFA TLR5 TLR9 TRIP6 VAV2 VEGFA VEGFB VEGFC VEGFD
